Set: TBP-23326641-C3H10T1-2-MOUSE
Species: Mus musculus (genes given as human orthologs)
Database: Harmonizome dataset ChEA Transcription Factor Binding Site Profiles
Study: PMID:23326641
Set type: transcription factor binding site profile
Association: gene-transcription factor binding site profile associations from low-throughput or high-throughput transcription factor functional studies
Measurement: association by data aggregation

Genes (822):
ABCF3, ABT1, ACBD4, ACHE, ACTR1A, ACTRT3, ADAMTS4, ADD3, ADHFE1, AEBP2, AGER, AGPAT1, AGPAT2, AGPAT3, AGRP, AIP, AJM1, AKAP3, ALDOA, ALKBH4, ALOXE3, AMMECR1L, AMOTL2, ANAPC5, ANG,
ANKRD24, ANKRD34A, ANO8, ANP32A, AP2B1, APBA3, APBB3, APOA2, APOF, ARCN1, ARF5, ARFIP2, ARHGEF40, ARID1A, ARL14EP, ARL6IP5, ARMC9, ARMH3, ARPC5, ARPC5L, ARRDC3, ARSA, ARVCF, ASCC1, ASPDH,
ASPSCR1, ATF5, ATG2A, ATG9A, ATP5F1D, ATP5IF1, ATP5PB, ATP6V0A1, ATP6V1G2, ATXN2L, ATXN7L3, AUP1, AURKB, B3GALT4, B4GALT2, BAHCC1, BAZ2A, BBC3, BBX, BCL2L11, BCL6, BCL9L, BCORL1, BDNF, BIRC2,
BKGD, BMI1, BMPR2, BNIP3, BORCS6, BPNT1, BRD1, BRD2, BRICD5, BRMS1, BSCL2, BTK, BTN1A1, BUD23, C14orf93, C17orf75, C18orf32, C19orf25, C2orf68, C9orf50, CA5A, CACNB1, CAGE1, CAMKMT, CAPNS1,
CAPRIN1, CAPZB, CARS2, CASP9, CAST, CATSPER2, CATSPERH, CATSPERZ, CBARP, CBX4, CCDC106, CCND3, CCR10, CD68, CD74, CD80, CDKL3, CDKN1A, CDKN2C, CEBPB, CEP135, CEP76, CERS2, CERT1, CFL1,
CHAF1A, CHCHD1, CHCHD10, CHD2, CHD4, CHMP2A, CIAO2A, CIC, CILK1, CIMAP1B, CISD1, CITED2, CKS1B, CLDN6, CLDND2, CLEC11A, CLEC16A, CLK4, CNGA4, CNN2, CNOT11, CNOT12, CNOT6L, CNOT7, CNPPD1,
CNTNAP1, COASY, COL4A1, COL4A2, COMMD5, COQ10A, COQ8A, COQ8B, CORO7, CPEB2, CPEB4, CPNE3, CPSF1, CPT1A, CPT1B, CRACR2B, CSPP1, CSRNP1, CTDSP1, CTNND1, CTRL, CUL7, CWC25, CYB5R3, DAB2IP,
DALRD3, DBP, DCPH1, DDIT3, DDX19B, DDX5, DEDD2, DFFA, DGCR2, DGKA, DHODH, DHPS, DLAT, DLG4, DNAJA3, DNAJB14, DNAJC12, DNAJC2, DNAJC4, DNAJC7, DNAJC9, DNASE1L1, DOT1L, DPH2, DQX1,
DTYMK, DUSP12, DUSP13B, DVL2, EBF1, EBF3, ECE2, EEF1D, EEF2, EEF2K, EFNA1, EHBP1L1, EHD1, EIF3E, ELOVL6, ENO3, ENTR1, EPRS1, ERRFI1, ESCO2, EXOC3L1, FABP4, FAM174C, FAM90A1, FANCM,
FASTK, FBXL22, FBXO24, FBXW2, FBXW7, FDFT1, FIBP, FIRRM, FKBP5, FKBP8, FKBPL, FLOT1, FLT3LG, FMC1, FOXG1, FOXO3, FSD2, FUS, G6PC3, GABARAP, GAK, GALE, GAMT, GANAB, GANC,
GAPDH, GAPVD1, GCAT, GCLC, GDF9, GET3, GHR, GINS1, GIT2, GLYR1, GNAS, GNG3, GPAA1, GPANK1, GPR108, GPR137, GPR180, GPR84, GPSM3, GRIK5, GRN, GSN, GSTP1, GTF2A1, GTPBP1,
H1-1, H1-3, H1-5, H1-6, H2AC11, H2AC14, H2AC21, H2AC4, H2AC8, H2AJ, H2BC11, H2BC12, H2BC13, H2BC6, H2BC7, H2BC8, H2BC9, H2BP2, H3C1, H3C10, H3C11, H3C2, H3C4, H3C8, H4C1,
H4C12, H4C2, H4C4, H4C6, H4C8, H4C9, HCFC1R1, HCN3, HES1, HES7, HEXIM1, HEXIM2, HIVEP1, HIVEP2, HLA-DMA, HMGCR, HNRNPA2B1, HNRNPDL, HNRNPK, HNRNPL, HOMER1, HOXA1, HOXA2, HOXA6, HOXA7,
HRAS, HSD17B1, HSD17B8, HSF2BP, HSPB6, HSPB8, HTRA2, IARS2, IER2, IFNA13, IFT46, IKBKG, IL23A, IL4I1, IMP4, IMPDH1, INCENP, ING1, INSIG2, INTS2, INTS5, IPMK, IQCE, IRF2, IRF2BPL,
IRX5, ITPKC, JMJD8, JOSD1, JUNB, KANSL3, KAT2B, KAZALD1, KCNAB3, KDM2A, KDM6B, KIAA2013, KIF5A, KIFC2, KLF13, KLF9, KLHL10, KRIT1, L3MBTL3, LARGE1, LARGE2, LARP4, LASP1, LETM2, LFNG,
LGALS8, LIG4, LIPE, LMO4, LNX2, LOC102288414, LOC646862, LPXN, LRRC24, LRRC28, LRRC56, LRRC58, LRRC8D, LRTOMT, LSM14B, LTBP3, LURAP1L, LZTS2, MADCAM1, MAMDC4, MAP1LC3B, MAP2K7, MAP3K12, MAP7D1, MAPK14,
MARF1, MAT2B, MAZ, MBD3, MBD6, MBOAT7, MCRS1, MDC1, MDM4, MEF2D, MEIS1, MEIS2, METAP2, METRN, MGAT1, MIA2, MICOS13, MIDN, MIEF2, MKNK2, MLLT10, MLX, MMP14, MMS22L, MOK,
MORF4L2, MPG, MPHOSPH8, MPHOSPH9, MPST, MPZ, MRAP, MRPL36, MRPL53, MRPL54, MRPS21, MTFP1, MTFR1L, MTHFR, MTMR2, MTOR, MTUS1, MTVR2, MUS81, MYADM, MYC, MYL6, MYL6B, MYNN, MYT1,
NAB2, NABP2, NACC1, NADK, NCOR1, NDE1, NDUFA13, NDUFB10, NEDD4L, NEMF, NFATC1, NFATC4, NFE2L1, NFIC, NFIL3, NHLRC4, NKIRAS2, NME3, NOAZFP, NOP56, NPHP1, NR1D1, NR2F1, NR2F2, NR3C1,
NRBP1, NSD3, NUDT15, NUP160, NUP43, NUP62, NUTM1, OCEL1, ORMDL3, OSER1, P2RX3, PAPSS1, PARK7, PARN, PARP6, PASK, PBX2, PCGF2, PCNX3, PDE6D, PDE6G, PDLIM2, PEDS1, PER1, PEX14,
PEX16, PFKFB3, PHETA2, PHF12, PHF20L1, PHF21A, PHF23, PHOSPHO2, PIDD1, PIERCE1, PIGL, PIGQ, PIM1, PIP4P1, PITPNM1, PITX3, PKD2L2, PKM, PKN1, PLA2G12A, PLA2G4B, PLAGL2, PLEC, PLEKHA3, PLEKHA4,
PLEKHG2, PLEKHH3, PLEKHJ1, PLEKHM2, PLIN1, PLIN4, PLTP, PLXDC1, PLXNA3, PNPLA2, POLR1A, POLR3A, POLR3E, PPIL1, PPP1R14B, PPP1R18, PPP1R9B, PRADC1, PRAM1, PRKACA, PRMT1, PRMT7, PROCA1, PROX2, PRPF38B,
PRR12, PRR14, PRRT2, PRRX1, PSAT1, PSD, PSMB1, PSMB3, PSMC2, PTCH1, PTGR3, PTMA, PTPN6, PUM3, PUS7, RAB11B, RAB23, RAB3A, RAB41, RAB43, RABEPK, RABGGTB, RAD51B, RAD9A, RARA,
RBBP9, RBM25, RBM3, RBM39, RBM7, RBPJ, REX1BD, RHBDF1, RHBDL1, RHOF, RIMOC1, RINT1, RIOK2, RIPOR1, RMI1, RMND1, RMP64, RNASE4, RNASEH2A, RNASEK, RND2, RND3, RNF151, RNF26, RNF34,
RNF41, RNF5, RNH1, RPL13A, RPL18, RPL23A, RPL35, RPL35A, RPL36, RPL3L, RPL8, RPS11, RPS18, RPS2, RPS4X, RPS6KA5, RPSA, RRAS, RRS1, RS1, RUVBL2, S100A1, S100A5, S1PR4, SACK1E,
SAMD10, SAMD4A, SANBR, SARS1, SBNO2, SCAF1, SCD5, SCO1, SCRN3, SEC16A, SEC23A, SEC23IP, SEC61A1, SERF1A, SET, SETD1B, SGMS1, SH3GLB2, SH3PXD2A, SHC1, SHISA5, SIN3A, SIPA1L1, SIRT4, SLC11A2,
SLC12A6, SLC25A22, SLC26A8, SLC31A2, SLC35C1, SLC35G6, SLC37A4, SLC5A5, SLC75A1, SLIT2, SLX4, SMAD6, SMARCD2, SMARCD3, SMTNL1, SNX21, SORBS1, SOS1, SPAG8, SPATA18, SPATA25, SPG7, SPHK2, SPPL2B, SPRY2,
SPSB2, SPSB3, SREK1, SRGAP2, SRPRA, SSC4D, STAG2, STAP2, STAT5A, STK4, STPG3, STX16, SUPT7L, SURF1, SURF2, SYVN1, TAF12, TAF1D, TAFAZZIN, TARDBP, TATDN1, TBP, TBX1, TCAM1P, TCF3,
TCF4, TDRD1, TEKT2, TEX38, TFAP2A, TGIF1, THAP11, THOC6, TKFC, TKT, TLCD1, TLCD3B, TLE1, TLE3, TMED2, TMEM107, TMEM134, TMEM151A, TMEM214, TMEM238, TMEM253, TMEM258, TMEM38A, TMEM79, TMEM80,
TMEM82, TMTC4, TMUB1, TNFRSF12A, TNFSF13, TNNC1, TNRC18, TNS2, TOB2, TOR1AIP1, TOR1AIP2, TP53I13, TRAPPC3, TRAPPC6B, TRAPPC9, TRIM41, TRIM47, TRIM7, TRIM8, TRIP10, TRMT1, TSEN34, TSHZ1, TSKU, TSPAN10,
TSPO, TSPYL2, TSSK1B, TTC14, TTC23, TUBB, TUBB6, TWNK, TXNDC9, TXNRD1, TXNRD2, TYMP, TYW1, UBAP2L, UBB, UBC, UBE2G1, UBE2G2, UBN1, UBTF, UBXN6, UIMC1, UNC45B, URI1, USF1,
USP19, USP21, VARS2, VEGFA, VIM, VIPAS39, VMAC, VPREB1, WARS1, WBP1, WIZ, WNK1, WRAP53, XBP1, XRCC3, YWHAZ, ZBTB18, ZBTB3, ZBTB7B, ZBTB7C, ZC3H10, ZC3H12A, ZCCHC14, ZCCHC7, ZCWPW1,
ZEB2, ZFP36, ZFP36L1, ZFTRAF1, ZKSCAN5, ZNF142, ZNF184, ZNF2, ZNF263, ZNF503, ZNF513, ZNF524, ZNF692, ZNF710, ZNF740, ZNF787, ZNHIT2, ZNRD2, ZSCAN25, ZSCAN30, ZSWIM8, ZUP1
